# transition metal ion binding

Organism: Macaca mulatta
Source: Gene Ontology annotations
Aspect: molecular function
Further genes annotated only to more specific terms: 998
Evidence codes: IEA electronic annotation

Binding to a transition metal ions; a transition metal is an element whose atom has an incomplete d-subshell of extranuclear electrons, or which gives rise to a cation or cations with an incomplete d-subshell. Transition metals often have more than one valency state. Biologically relevant transition metals include vanadium, manganese, iron, copper, cobalt, nickel, molybdenum and silver.

Genes annotated directly: enables, IEA (21):
A0A5F7ZKB9 A0A5F8A465 A0A5F8ABP8 ALKBH8 APLP1 APLP2 APP CRNN F6QJ34 LOC713189 LOC714943 PPP1CA RPTN S100A2 S100A3 S100A4 S100A5 S100G S100P SNCB TCHH

Identifier: GO:0046914
Parent terms: is a metal ion binding
Child terms with annotated genes: iron ion binding (165); copper ion binding (51); zinc ion binding (745); nickel cation binding (3); manganese ion binding (53); molybdenum ion binding (4); mercury ion binding (2); cadmium ion binding (3); cobalt ion binding (1)
